Organism: Macaca mulatta
Source: Gene Ontology annotations
Aspect: biological process
Evidence codes: IBA biological aspect of ancestor; IEA electronic annotation

Genes annotated directly (4):
- SLC38A3 (solute carrier family 38 member 3): involved in, IEA
- SLC66A1 (solute carrier family 66 member 1): involved in, IBA; IEA
- TMEM44 (transmembrane protein 44): involved in, IBA
- SLC66A1L (solute carrier family 66 member 1 like): involved in, IBA

Further genes annotated to more specific terms (5):
GLS, KCTD7, NAGS, SLC1A4, SLC1A5

GO term: intracellular amino acid homeostasis
A homeostatic process involved in the maintenance of a steady state level of amino acids within a cell.
Identifier: GO:0080144
Synonyms: cellular amino acid homeostasis
Parent terms: is a intracellular chemical homeostasis
Child terms with annotated genes: intracellular glutamate homeostasis (5)
